Organism: Danio rerio
Source: FishEnrichr library GO Biological Process 2018
Set type: genes annotated to a Gene Ontology biological process

Genes (40):
pnx, gli2a, her12, hey1, smyd2a, her8a, her8, prmt5, bhlhe41, elavl3, gli1, hes6, hes4, her13, hey2, her4.1, her2, hes3, btbd6a, heyl, dmbx1b, cxcr5, zbtb16a, carm1, dmbx1a,
ascl1b, her11, helt, rbm24a, hes2, bhlhe40, zic5, her15, hes1, her1, her5, gli3, dicer1, ascl1a, her7

Gene list: regulation of cell development (GO:0060284)
